Gene list: PMC8493863-JEM 20210915 DataS1.xlsx-DOWN FILT Subclinical Vs ctrl-Symbol
Species: Homo sapiens
Database: Enrichr library Rummagene signatures
Study: PMC8493863
Set type: gene sets mined from supplementary tables of open-access papers
Resource: https://rummagene.com/

Labelled down (50):
PDZK1, NEU4, LPL, DGCR6, KLRG1, NUAK1, RNF182, EFNA5, COLGALT2, DENND2B, NTN1, ZMAT4, KIF19, KLRC4-KLRK1, RASGRF1, NINL, LAIR2, XCL1, SALL4, DGCR6L, CACNA2D2, EPDR1, SLC34A1, B3GAT1, FAM3D,
ZCCHC18, KLRC4, CD34, SPP1, UTS2, MYO6, GAS1, LAIR1, MYOM2, CFAP46, IL17C, HEATR9, KLRK1, NXPH4, XCL2, PALM, SIRAL2, XCR1, ZCCHC12, CR2, WFIKKN2, CHDH, PDZK1P1, KLRC2, FKBP10
